GO0048754 branching morphogenesis of a tube
Mus musculus, miEAA, miRWalk GO mature

microRNAs (29):
- mmu-miR-362-5p
- mmu-miR-17-5p
- mmu-miR-1a-3p
- mmu-miR-223-3p
- mmu-miR-19b-3p
- mmu-miR-34a-5p
- mmu-miR-190a-5p
- mmu-miR-16-5p
- mmu-miR-30e-5p
- mmu-miR-21a-5p
- mmu-miR-9-5p
- mmu-miR-7b-5p
- mmu-miR-449a-5p
- mmu-miR-93-5p
- mmu-miR-34b-5p
- mmu-miR-146a-5p
- mmu-miR-340-5p
- mmu-miR-124-3p
- mmu-miR-425-5p
- mmu-miR-181a-5p
- mmu-miR-15a-5p
- mmu-miR-136-5p
- mmu-miR-20a-5p
- mmu-miR-20b-5p
- mmu-let-7c-5p
- mmu-miR-150-5p
- mmu-miR-31-5p
- mmu-miR-106b-5p
- mmu-miR-541-5p
